# 18338247-SuppTable3

Organism: Homo sapiens
Source: Harmonizome dataset GeneSigDB Published Gene Signatures
Set type: PubMedID
Association: gene-PubMedID associations by PubMedID of publication reporting gene signature
Measurement: association by data aggregation

Genes (198):
ABAT ABHD3 ADAMTS2 AKT2 ANKHD1 AP2A1 APBB2 APOE AR AREG ARHGAP12 ATAD3B ATG3 ATP5PB ATP6V0D2 ATP8B2 BATF2 BBOX1 BIVM BRWD3 C14orf93 C1GALT1 C6orf141 CA12 CABIN1
CABP4 CAMK2D CARD9 CCDC170 CCL19 CCL5 CLDN11 CLDN8 CMPK2 CNTNAP3B COL1A1 COL22A1 COL27A1 COL5A2 CORO1A CPEB3 CPM CUL4A CX3CR1 CYP7B1 DHX34 DIP2C DNAH14 DSCAM DST
ECPAS EFNB2 ELL2 ELP1 ENPEP ENPP2 EPB41 EREG ESR1 ETV7 FBXO24 FBXO9 FCGR3B FOXA1 GART GGA2 GNG4 GPC4 HABP4 HLA-DRB3 HLA-G HLA-J HMGA1 IFI16 IFNL2
IFT70A IGFBP5 INSL4 KCNMA1 KITLG LDLRAD4 LGALS4 LIMK2 LIN7A LMO3 LMO4 LRPPRC MATR3 MCF2L2 MEGF9 MFAP3 MGLL MIR99AHG MMP16 MRPL30 MTF1 MUCL1 MYC MYL11 MYLK
MYO5A NFX1 NOXO1 NPEPPS NR2F1 NUMB OAS1 OASL OLFM1 OTUD4 PAPPA PAPSS2 PAX3 PCDHB5 PDE3B PDLIM5 PFKFB3 PGK1 PHF21A PHLDB2 PHYHIPL PLEKHS1 PLPP3 POSTN POU2AF3
POU3F1 PPIE PPIL6 PPM1K PPP2CA PRDM5 PROCA1 PSG1 PSMB4 PTH2 RAD51D RHOQP2 RIN3 RMND1 RNF11 RPL31 RSAD2 RTP4 SACK1A SALL1 SAMD13 SAMHD1 SATB1 SCAMP1 SCARA3
SEC62 SEMG1 SERPINB8 SHISA2 SLC15A1 SLC24A3 SLC40A1 SLC4A4 SNX25 SPARC SSX4B ST6GALNAC5 STEAP3 STEAP4 STK4 STXBP4 SUSD2 SYN2 SYNCRIP TARS1 TEAD2 TENT5A TEX15 TMEM121 TMEM67
TRANK1 TRPM7 TSPAN32 TSR1 TTC3 TTLL3 TYRP1 UGT1A1 UQCRC2 USF3 USH1G VAPA WDFY3 WNT5A XKR4 ZAR1 ZFP28 ZGRF1 ZNF175 ZNF233 ZNF326 ZNF711 ZNF718

Study: PMID:18338247
Link: http://genesigdb.org/genesigdb/signaturedetail.jsp?signatureId=18338247-SuppTable3
